Set: KMRC3
Species: Homo sapiens
Database: Harmonizome dataset DepMap CRISPR Gene Dependency
Description: cell line derived from kidney (Cancer Cell Line Encyclopedia)
Link: https://depmap.org/portal/cell_line/ACH-000313
Set type: cell line
Association: gene-cell line associations by sensitivity of cell line to gene knockdown
Measurement: relative cell proliferation

Genes (394):
SIM1, CYP51A1, RASSF8, CRB3, ACAT2, MSMO1, SC5D, TNKS, GLYR1, DEFB112, NPC1, RPL10L, ZNF611, MTMR3, SAR1A, EPB41L4A, TP53BP2, SREBF2, SQLE, DENND2B, UPF3B, VAC14, RAB14, VPS35L, EPAS1,
E2F7, OR1J2, MYO9A, STEAP1, RTN1, ARHGAP1, EVA1A, PRMT9, SLFN14, KPNA6, ATP4A, CBLN3, VLDLR, RNF25, PRKCI, ASGR1, SETD3, OR5T3, PARD3, POTEM, NLRP12, ANKFY1, SAFB2, LILRA2, TMEM108,
PRDX1, RAB3IP, LSS, MTA3, PIM1, SGMS2, COMMD4, SPRING1, HSD17B7, SRL, RGS21, RNF14, AXL, RHOJ, PAX8, HIGD1B, JAG1, SPTLC2, OR13D1, PDE8A, ALKBH8, PIP4P2, PHF11, PRPS1L1, CDH2,
FDFT1, ALG9, CYP26B1, YIPF7, KLHL20, RAB21, VPS26C, CAP2, OR5B12, CTAGE1, FNDC3B, PHACTR4, IQCJ, FAM3C, PARD6B, VPS26A, ATL3, PGK2, RGL1, NLRP14, SDC1, KIAA1549, PANK1, UGT2B17, RAB22A,
RAB1A, SIGLEC5, RNF13, TNRC6B, JAZF1, CEP295NL, COMMD3, TIFA, KRTAP19-5, PCARE, LCOR, SLC10A7, ZNF112, SLC25A23, ARL8A, PDE11A, ZFP3, MTA2, RNF43, FKBP1B, RGPD4, STK11, TPD52L3, DPYSL3, PRKAR1A,
OR5I1, ZNF443, OR52I1, USH2A, OR52N4, GABARAP, STUB1, PATE1, NRG1, MTMR4, TEX46, PPP2R3A, LGMN, AIP, MICAL3, GOLT1B, STX17, COL1A1, CIMIP7, PSAP, PXK, PDCD1LG2, WBP1L, GSDMA, HNF1B,
PIK3CB, RER1, GNA15, BICRA, ADH5, KCNJ16, PIP5K1B, POMT2, ACRV1, MAPKAPK5, OR5J2, POU3F3, GPRASP1, CFAP96, CCL8, SLC4A4, FBXO11, C19orf25, CLIP4, OR10H4, SIGLECL1, JOSD2, PAK4, SMAD7, MAPKAP1,
CDH18, SYNRG, DNAJC18, OR4C15, UVRAG, CC2D2B, OR4L1, FMOD, EXOC7, TAFA1, KIF20B, ATRNL1, TRAPPC13, SLC5A11, GALNT1, TEDDM1, KCNJ5, CGA, EDEM3, TDRP, TMC6, SIK2, TEX29, BCAR1, KRT13,
GPX3, ZNF709, TRIM59, TCEAL9, CCDC42, CCL20, C5orf46, NCOR2, OR13C3, MTPN, OR13G1, SLURP2, WASF2, DYNC1LI2, ANXA5, TMEM35B, GDAP2, GNGT2, MARK2, MPI, C5, KRT5, NSDHL, NAP1L1, SSMEM1,
SPINK2, M6PR, SEL1L, VWDE, UHRF2, SURF4, SAMD3, GGA1, ULK4, OR52E6, ZNF320, CDC25B, SEMA4B, SERPINB9, ZNF280B, TRAPPC2L, OLFM2, CASP4, TRPV4, TJP1, PSME4, CISD1, TRIP11, REV1, TLR1,
SULT1C3, KDM7A, OR2D3, IL15, ZC3H6, OR2A5, ZNF385D, FSIP2, SLC3A1, ARL8B, NLK, DENND11, RIPPLY1, IFI27L2, C3orf18, CSK, TRIM49B, MAPK6, PALS1, SLC17A8, FAM151B, VPS39, ALG10B, C1orf210, ATXN3L,
ZNF227, XIRP2, LAMP2, MGAT4C, ZSWIM3, CRYBB2, HSP90AB1, CNN2, NPC2, KRT31, C3orf38, EEA1, ZC3H15, CYTH3, ITPRID1, ARHGAP26, CLEC1B, CENPQ, APLF, ALDH4A1, NOVA1, CST11, CACNA2D2, SIAE, OR1J4,
ATAD1, MYH8, GOLT1A, SIRPB1, FGL2, RHOBTB3, ZBTB44, TFF1, LENEP, SLC35B3, CCSER2, CCL3L3, ANKRD1, KRTAP3-2, RAB27A, OR2AP1, GADL1, MSMB, SMCO2, TGFBRAP1, SEMA6D, IFNB1, ACE2, ESYT2, PMP2,
PKN2, ANO9, SLC31A2, ODAM, ARHGEF7, PCDHGA3, VPS29, FSHB, TET1, MCHR2, MEP1B, FASN, NRSN2, CEP15, SIKE1, PRKCZ, ARID1A, NRG4, SGCG, TRIM25, MDH1, PARP6, RAB5C, SLC34A2, MECP2,
WASL, OR4A16, SMARCC2, ZNF619, NFAT5, P2RX5, NQO2, RNASE12, EXD2, TRPV5, TAS2R41, POT1, ZNF608, GRIK2, CTNNA3, RD3L, C6orf118, ARK2N, RNASEH2A, KIAA0825, ZFP36L1, MCTP2, CLEC7A, GNGT1, CHD2,
OR10G7, TIA1, RNF17, DIPK1C, NCF4, ZNF177, DDX60L, CRYBB1, NME9, RUNDC3B, OR5M10, DNAJC16, STT3A, KLK6, SNX20, OR9K2, PLEKHO1, PTGDS, TMED6
